Organism: Homo sapiens
Source: Probes & Drugs

Targets (11):
- ABCG2 (ATP binding cassette subfamily G member 2 (JR blood group)): biochemical pActivity 5.85
- ADORA1 (adenosine A1 receptor): agonist; biochemical pActivity 6.66; cellular pActivity 6.36
- ADORA2A (adenosine A2a receptor): agonist; biochemical pActivity 5.27; cellular pActivity 5.89
- ADORA2B (adenosine A2b receptor): agonist; biochemical pActivity 5.0
- ADORA3 (adenosine A3 receptor): agonist; biochemical pActivity 8.45; cellular pActivity 8.88; drug target
- FTL (ferritin light chain): biochemical pActivity 4.45
- HTR2B (5-hydroxytryptamine receptor 2B): biochemical pActivity 5.56; cellular pActivity 5.56
- HTR2C (5-hydroxytryptamine receptor 2C): biochemical pActivity 5.0; cellular pActivity 5.0
- PPARD (peroxisome proliferator activated receptor delta): biochemical pActivity 6.72
- PPARG (peroxisome proliferator activated receptor gamma): biochemical pActivity 7.1
- SLC29A1 (solute carrier family 29 member 1 (Augustine blood group)): biochemical pActivity 4.82

Compound: NAMODENOSON
